# Bullous erythroderma ichthyosiformis congenita of Brocq

Organism: Homo sapiens
Source: Enrichr library Rare Diseases GeneRIF ARCHS4 Predictions
Set type: genes associated with a disease
Resource: https://www.ncbi.nlm.nih.gov/gene/about-generif

Genes (200):
CRCT1 DGAT2L6 PM20D1 KRT17 KRT6C TP63 SACK1G ESRP2 CYP4F22 SACK1C SLC10A6 COL17A1 LORICRIN KRT80 ALS2CL CAMSAP3 IFFO2 PPP1R13L FGFBP1 IL36RN LGALS7 ALDH3B2 GJB6 ABCA12 PGLYRP4
KRT14 FLG2 FOXN1 PPL GJB2 FAT2 KPRP RNF39 PSAPL1 SBSN ITPR3 DSC1 LYPD3 PLA2G4F KRT16 KRT6B SPRR2A LCE1B SFN SERPINB13 EPN3 S100A7 CST6 CWH43 IL20RB
KRT6A ALOXE3 ARHGEF5 GPR87 PGLYRP3 S100A7A GJB4 DMKN TNS4 SERPINB4 CERS3 ADAM15 KCNK7 MAP3K6 PLA2G2F RP1-20N18.10 AADACL2 DSC3 IVL DCD SPINK5 LCE1C DSG3 SPRR2B SPRR2D
SPRR4 TGM3 CALML3 CLDN1 CBLC LCE2C KLF5 DEFB4A SH3RF2 S100A14 CEP170B IL36G LCE2B ASPRV1 CASP14 LCE1F ANXA8L1 KRT5 SPRR1B JUP GJB3 RARG DSC2 PNLIPRP3 CD207
ALOX12B ANXA8 TGM1 IRF6 SERPINA12 NCCRP1 GRHL3 KRT2 SERPINB5 RDH12 LCE2A CARD18 BPIFC SACK1B AADACL3 PRSS22 LCE1A DUOXA1 NDRG1 WFDC5 IL37 A2ML1 KPLCE CDSN KLK5
SPRR1A KRT25 EVPL PI3 CRYBG2 GLTP EPS8L1 GIPC1 LCE5A HR DSG1 TCHH CLCA2 SACK1H PSORS1C2 ELOVL3 KRT79 POF1B NECTIN4 EPPK1 CAPN1 LCE2D KLK8 RAPGEFL1 SPRR2F
CAPNS2 TRIM29 SPRR2E CSTA DSP CDHR1 AHNAK2 FLG LCE3D CALML5 KRT15 NHSL3 MINK1 KRTDAP KRT10 PKP1 PROM2 SPRR2G GSDMA CTC-518B2.8 PLA2G4E ZNF750 PERP GJB5 SULT2B1
KRT1 PKP3 SLURP1 SDR9C7 CNOT12 CLTB SERPINB12 AWAT2 LY6D TACSTD2 LCE6A KRT77 AQP3 LY6G6C NECTIN1 RAB25 ADGRF4 LCE1E LAD1 KLK7 CDC42BPG SCEL SDC1 KRT27 LGALS7B
